Organism: Schizosaccharomyces pombe
Source: PomBase single-locus phenotype annotations

Genes whose perturbation gives this phenotype (57):
- adh1 (alcohol dehydrogenase Adh1): adh1delta (deletion, cell viability assay) PMID:34984977
- adh4 (alcohol dehydrogenase Adh4): adh4delta (deletion, cell growth assay) PMID:34984977
- bot1 (mitochondrial ribosomal protein subunit S45): bot1delta (deletion, cell viability assay) PMID:34984977
- cmr2 (AMP binding enzyme): cmr2delta (deletion, cell viability assay) PMID:34984977
- cqd1 (ABC1 kinase family protein): cqd1delta (deletion, cell viability assay) PMID:34984977
- dad2 (DASH complex subunit Dad2): dad2delta (deletion, cell viability assay) PMID:34984977
- dbl2 (DNA recombination protein Dbl2): dbl2delta (deletion, cell viability assay) PMID:34984977
- dri1 (RNA-binding protein involved in heterochromatin assembly Dri1): dri1delta (deletion, cell viability assay) PMID:34984977
- duf89 (cobalt/nickel-dependent phosphatase): duf89delta (deletion, cell growth assay) PMID:34984977
- elp1 (elongator subunit Iki3): elp1delta (deletion, cell viability assay) PMID:34984977
- elp3 (elongator complex histone acetyltransferase subunit Elp3): elp3delta (deletion, cell viability assay) PMID:34984977
- elp6 (elongator complex subunit Elp6): elp6delta (deletion, cell viability assay) PMID:34984977
- erm1 (metallopeptidase 1): erm1delta (deletion, cell viability assay) PMID:34984977
- ftp105 (Ubp5 interacting protein Ftp10): hid1delta (deletion, cell growth assay) PMID:34984977; hid1delta (deletion, cell viability assay) PMID:34984977
- git3 (G-protein-coupled receptor Git3): git3delta (deletion, cell viability assay) PMID:34984977; git3delta (deletion, cell growth assay) PMID:19266076
- gpd2 (glycerol-3-phosphate dehydrogenase Gpd2): gpd2delta (deletion, cell viability assay) PMID:34984977
- int6 (translation initiation factor): int6delta (deletion, cell viability assay) PMID:34984977
- ksp1 (serine/threonine protein kinase Ksp1): ksp1delta (deletion, cell viability assay) PMID:34984977
- moe1 (translation initiation factor eIF3d): moe1delta (deletion, cell viability assay) PMID:34984977
- mrc1 (claspin): mrc1delta (deletion, cell growth assay) PMID:34984977
- mrpl1 (mitochondrial 54S ribosomal protein uL1m): mrpl1delta (deletion, cell viability assay) PMID:34984977
- ncRNA.1343 (ncRNA): ncRNA-1343delta (deletion, cell growth assay) PMID:34984977; ncRNA-1343delta (deletion, cell viability assay) PMID:34984977
- ndk1 (nucleoside diphosphate kinase Ndk1): ndk1delta (deletion, cell viability assay) PMID:34984977
- oga1 (protein stm1): oga1delta (deletion, cell growth assay) PMID:34984977
- par1 (serine/threonine protein phosphatase PP2A regulatory subunit B-56 Par1): par1delta (deletion, cell viability assay) PMID:34984977
- pdb1 (pyruvate dehydrogenase e1 component beta subunit Pdb1): pdb1delta (deletion, cell viability assay) PMID:34984977
- pef1 (cyclin-dependent protein kinase Pho85/PhoA-like Pef1): pef1delta (deletion, cell viability assay) PMID:34984977
- pek1 (MAP kinase kinase Pek1): pek1delta (deletion, cell viability assay) PMID:34984977
- php2 (CCAAT-binding factor complex subunit Php2): php2delta (deletion, cell growth assay) PMID:34984977
- php5 (CCAAT-binding factor complex histone fold subunit Php5): php5delta (deletion, cell viability assay) PMID:34984977
- pht1 (histone H2A.Z-like protein Pht1): pht1delta (deletion, cell viability assay) PMID:34984977
- pka1 (cAMP-dependent protein kinase catalytic subunit Pka1): pka1delta (deletion, cell viability assay) PMID:34984977
- reb1 (RNA polymerase I transcription termination factor/ RNA polymerase II transcription factor Reb1): reb1delta (deletion, cell viability assay) PMID:34984977
- rps1502 (40S ribosomal protein uS19): rps1502delta (deletion, cell viability assay) PMID:34984977
- rst2 (DNA-binding transcription factor, glucose starvation sensing, Rst2): rst2delta (deletion, cell viability assay) PMID:34984977
- sck1 (serine/threonine protein kinase S6K family Sck1): sck1delta (deletion, cell viability assay) PMID:34984977
- sck2 (serine/threonine protein kinase S6K family Sck2): sck2delta (deletion, cell growth assay) PMID:34984977; sck2delta (deletion, cell viability assay) PMID:34984977
- shd1 (Sla1 family protein Shd1): shd1delta (deletion, cell viability assay) PMID:34984977
- SPOM_SPAC227.17C (uncharacterized protein): rea1delta (deletion, cell viability assay) PMID:34984977
- SPOM_SPAC23C4.09C (chaperonin-containing T-complex associated protein): SPAC23C4.09cdelta (deletion, cell viability assay) PMID:34984977
- SPOM_SPAC25A8.03C (uncharacterized protein): SPAC25A8.03cdelta (deletion, cell growth assay) PMID:34984977
- SPOM_SPAC27E2.03C (Obg-like ATPase): ola1delta (deletion, cell viability assay) PMID:34984977
- SPOM_SPAC694.02 (DDL60-like DEAD/DEAH box helicase): SPAC694.02delta (deletion, cell growth assay) PMID:34984977; SPAC694.02delta (deletion, cell viability assay) PMID:34984977
- SPOM_SPBC18E5.10 (Fe-sulfur cluster assembly protein): SPBC18E5.10delta (deletion, cell viability assay) PMID:34984977
- SPOM_SPBP8B7.31 (acid phosphatase): SPBP8B7.31delta (deletion, cell growth assay) PMID:34984977
- SPOM_SPCC63.06 (WD repeat-containing protein): wdr89delta (deletion, cell growth assay) PMID:34984977
- SPOM_SPNCRNA.189 (ncRNA): SPNCRNA.189delta (deletion, cell growth assay) PMID:34984977
- SPOM_SPNCRNA.282 (ncRNA): SPNCRNA.282delta (deletion, cell growth assay) PMID:34984977
- SPOM_SPNCRNA.941 (ncRNA): SPNCRNA.236delta145-922 (partial_nucleotide_deletion, cell growth assay) PMID:34984977
- tif308 (translation initiation factor eIF3h (p40)): tif308delta (deletion, cell viability assay) PMID:34984977
- tif310 (translation initiation factor eIF3j (p35)): tif310delta (deletion, cell viability assay) PMID:34984977
- tlc4 (TLC domain-containing protein Tlc4): tlc4delta (deletion, cell viability assay) PMID:34984977
- tor1 (TORC2 serine/threonine protein kinase Tor1): tor1delta (deletion, cell viability assay) PMID:34984977
- tpp1 (trehalose-6-phosphate phosphatase Tpp1): tpp1delta (deletion, cell viability assay) PMID:34984977
- tps3 (alpha,alpha-trehalose-phosphate synthase): tps3delta (deletion, cell growth assay) PMID:34984977
- wdr44 (WD repeat-containing protein): wdr44delta (deletion, cell growth assay) PMID:34984977; wdr44delta (deletion, cell viability assay) PMID:34984977
- wis1 (mitogen-activated protein kinase kinase Wis1): wis1delta (deletion, cell viability assay) PMID:34984977

Phenotype: increased viability upon glucose starvation
A cell population phenotype in which a larger than normal proportion of cells in the population remains viable when cells the population are subject to glucose starvation.
Identifier: FYPO:0004163
Synonyms: increased cell population viability upon glucose starvation; increased viability during glucose starvation; increased viability upon glucose depletion; increased viability upon glucose deprivation
Parent terms: is a cell population viability
